Organism: Homo sapiens
Source: DSigDB
Evidence: ChEMBL activity

Targets (1):
- CYP3A4 (cytochrome P450 family 3 subfamily A member 4): Potency 15848.9 nM

Compound: L-741742
